HOP62
Homo sapiens, Harmonizome dataset CCLE Cell Line Gene CNV Profiles

Non-small cell lung adenocarcinoma cell line. (BRENDA Tissue and Enzyme Source Ontology, BTO_0004080)

Set type: cell line
Association: gene-cell line associations by copy number variation of gene across cell lines
Measurement: copy number variation by microarray

High copy number (418):
EML2-AS1 MIR330 EML2 OPA3 GPR4 ZNF229 GIPR MIR642B MIR642A FBXO46 SNRPD2 SIX5 LOC388553 DMWD QPCTL RSPH6A DMPK SCGB2A2 ZNF235 ZNF112 ZNF227 ZNF233 BLTP3B ZNF180 BCAM
APOC1 CBLC ERCC2 KLC3 CKM NKPD1 PPP1R13L BLOC1S3 EXOC3L2 TRAPPC6A GEMIN7 CLASRP RELB ZNF296 MARK4 PPP1R37 RTN2 FOSB VASP PPM1N POLR1G ERCC1 KCNIP1 APOC4-APOC2 APOC4
APOC1P1 APOC2 CLPTM1 SYMPK FOXA3 APOE NECTIN2 TOMM40 IGSF23 CEACAM19 MIR4531 CEACAM16 CEACAM22P CEACAM20 PVR BCL3 GRPR KLF8 RBBP7 SPANXN5 XAGE5 CACNG1 ADCYAP1 TXLNG XAGE3
YES1 MC5R CIDEA SSX8P SSX7 ZNF221 CTPS2 S100G MIR548AX ZNF226 GPR173 TSPYL2 KDM5C ENOSF1 CYP4F35P C18orf61 MIR5190 MIR4526 LDLRAD4-AS1 MIMS1 RNMT CEP76 CEP192 PSMG2 PTPN2
SEH1L PRELID3A AFG3L2 TUBB6 MIR3976HG MIR3976 TMEM200C ZNF155 ZNF284 ZNF223 ZNF222 FAM106C ZNF234 LRRC30 ZNF45 LOC100505715 ZNF404 LAMA1 LINC00668 RIBC1 HSD17B10 IQSEC2 SMC1A USP32P1 CXADRP3
POTEC LOC100379224 ZNF225 ZNF224 ANKRD20A5P SYAP1 MC2R MIR3156-2 MIR4317 TXNDC2 LINC01387 SPIRE1 RAB31 AKAIN1 LINC00526 LINC00667 MPPE1 CHMP1B ZBTB14 EPB41L3 CCDC144A ARHGAP28 ZNF230 IMPA2 NAPG
APCDD1 VAPA PPP4R1 ZNF575 ZNF428 SRRM5 ETHE1 ZNF576 CADM4 IRGC PLAUR ZNF283 IRGQ PINLYP XRCC1 TWSG1 RALBP1 GNAL PSG9 MIR147B SLC30A4 COXFA4L3 HMGN2P46 PHLDB3 LYPD3
NDUFV2 ANKRD12 LDLRAD4 TEX101 PIEZO2 KCNN4 SMG9 LYPD5 PRG1 CD177 ZNF519 MIRLET7F2 MIR98 RAB12 MTCL1 AFG2B GATM TJP2 LOC574538 SLC6A12 L3MBTL4 TENT5D ANKRD30B LOC284344 PSG4
HUWE1 LOC100192426 LINC00470 B4GALNT3 METTL4 NDC80 CBX3P2 PSG5 DEFB132 DEFB129 EMILIN2 FAM120C TRIB3 ZCCHC3 SOX12 LOC727896 LPIN2 DEFB128 DEFB126 DEFB127 DLGAP1-AS5 CCDC77 RHD NRSN2 KDM5A
TCF15 CSNK2A1 SRXN1 SLC52A3 TBC1D20 NINJ2 RBCK1 RAD52 DCAF8L1 FAM110A ANGPT4 DLGAP1-AS3 PHF8 MYOM1 CA5BP1 HERC2P9 PTPRM SCRT2 C20orf96 IL1RAPL1 WNK3 SYNDIG1 SMCHD1 RRAGB MYL12B
MYL12A FLJ33581 OSBPL10-AS1 RSPO4 WNK1 PAGE3 FOXR2 USP51 PAGE5 MTRNR2L10 VCF2 ITIH6 MIR4536-1 MAGEH1 CST7 APMAP DLGAP1-AS1 TGIF1 UBE2E2 ERC1 RAB5A SGO1 EFHB PP2D1 SLX4IP
LINC00691 DEFB125 SGO1-AS1 FGD4 STT3B YARS2 MAGED2 SNORA11 PAGE2B TSR2 FGD1 MIR5009 NR1D2 KAT2B NKIRAS1 RPL15 THRB-AS1 H3-5 FBXL2 GOLGA6L6 DNM1L PKP2 UBE2E1 ZNF860 MIR4792
GADL1 UBP1 PFKFB1 TRO GNL3L ALAS2 RARB OXSM NGLY1 MIR4442 TOP2B NEK10 CNOT10 TMPPE SUSD5 CRTAP CCR4 VENTXP7 RESF1 GLB1 TRIM71 OSBPL10 LINC00692 THRB ETFBKMT
AMN1 APEX2 PAGE2 BICD1 SYT10 SLC4A7 IQSEC3 EOMES GPD1L DLGAP1 GOLGA8CP TGFBR2 LINC00693 DENND5B-AS1 LRRC3B MIR4791 KIFBP DDX21 AZI2 HERC2P3 CMC1 DDX50 CMTM6 CMTM8 CMTM7
MIR1237 RPS6KA4 DYNC1LI1 KCNH8 SATB1 KCTD15 CNTNAP5 ZNF385D ZCWPW2 ANKRD27 RGS9BP NUDT19 PDCD5 GARRE1 SRGN ENTPD6 COL13A1 MIR3714 LSM14A CHST8 LINC00941 SLC22A11 SLC22A12 MIR1468 FAAP24
CEP89 CAPRIN2 CES1 IPO8 DENND5B PDCD2L GPI FLJ13224 SINHCAF LOC400684 VPS26A CEBPG PEPD LINC00904 GRAPL MACROH2A2 AIFM2 TYSND1 SAR1A ZNF792 SCN1B GRAMD1A DAZL MIR5196 CD22
FFAR1 ZNF302 PLCL2 FXYD3 HPN LINC03103 LGI4 FXYD7 FXYD1 HPN-AS1 ZNF507 FAM187B USF2 HAMP SUPV3L1 PYGB HK1 HKDC1

Low copy number (232):
RTCB, TBL1X, CENPP, RFPL3S, YWHAH, RFPL3, RFPL2, FBXO7, YWHAH-AS1, AP1B1P1, LOC100128714, ASPN, PISD, DEPDC5, SHROOM2, SFI1, MIR4670, C22orf42, LOC339666, SLC5A4, PRR14L, MDGA2, LNX2, SLC30A5, CCNB1,
TAF9, CCDC125, CENPH, CDK7, KGD4, MARVELD2, RAD17, ECM2, SLC5A1, TTC28, LINC00929, ACSM5, CD180, MGMT, SRL, BPIFC, SREK1IP1, SHISAL2B, GAPT, PLK2, DCC, DIMT1, RGS7BP, MKRN3, MIR4508,
NDN, KRTAP2-2, LOC642366, ISL1, PELO, CENPK, PPWD1, NLN, TRAPPC13, TRIM23, SGTB, LRRC70, KIF2A, HTR1A, KREMEN1, MAGEL2, CFHR4, SMIM15, LOC100303749, KRTAP2-1, ERBIN, FST, NDUFS4, RNF180, STXBP6,
ITGA2, GOLGA8S, ACTBL2, HSPB3, SNX18, ESM1, GZMA, GZMK, DHX29, MTREX, CCNO, MIR449A, MCIDAS, MIR449C, MIR449B, GPX8, RNF138P1, MIR5687, PLPP1, PARP8, MIR581, IL31RA, DDX4, ANKRD55, ZSWIM6,
IL6ST, CLCN5, CSAG1, PART1, SREK1, GPBP1, CDC20B, MRGPRF, MIER3, SETD9, IPO11, DEPDC1B, MRGPRD, ADAMTS6, ATP10A, C11orf24, ERCC8, MAP3K1, ELOVL7, LINC03122, SART1, IGHMBP2, TSGA10IP, CATSPER1, CST6,
GAL3ST3, EIF1AD, SF3B2, BANF1, CWC27, NDUFAF2, SLC38A9, NDUFS8, MIR4691, ALDH3B1, TCIRG1, MAST4, MRPL21, C11orf68, DRAP1, CNIH2, YIF1A, TMEM151A, PACS1, RAB1B, KLC2, APOBEC3A, ITGA1, ARL15, SYN3,
KMT5B, CHKA, GAL, TESMIN, LRP5, FAR1, UNC93B1, PPP6R3, EMB, GABRB3, CPT1A, HDAC9, PLAAT5, HSPA6, FCGR2A, SLC22A9, SLC22A10, RAB3C, SLC22A6, CHRM1, SLC22A25, PLAAT4, LGALS12, PLAAT2, SPINDOC,
ZFTA, RTN3, PIK3R1, SLC22A8, ATL3, MARK2, RCOR2, BAD, GPR137, CATSPERZ, KCNK4, CCDC88B, PRDX5, PPP1R14B, TRMT112, ESRRA, PLCB3, FKBP2, SS18, PSMA8, LY75, PXMP4, ZNF341, NAA40, SLC22A24,
COX8A, LY75-CD302, FAM86C1P, KRTAP5-11, KRTAP5-10, KRTAP5-8, KRTAP5-9, FLRT1, TRPT1, VEGFB, NUDT22, DNAJC4, CHMP4B, ACTL10, NECAB3, E2F1, C20orf144, AQP4, PCAT18, RSU1, RMST, GSTT1, LOC391322, ALDH3B2, MSI2,
PLAAT3, TAF4B, FERMT3, ADAM30, EEF1DP3, LOC100129216, SPATA31C1
